Disease: ichthyosis vulgaris
Species: Homo sapiens
Database: Rat Genome Database disease ontology annotations
Description: An ichthyosis that has material basis in heterozygous mutation in the filaggrin gene (FLG) on chromosome 1q21 and is characterized by dead skin cells accumulate in thick, dry scales on your skin's surface.
Identifier: DOID:1702
Synonyms: ichthyosis simplex; ichthyosis simplices
Parent terms: is a autosomal dominant disease; is a ichthyosis; is a Genetic Skin Diseases
Evidence codes: EXP inferred from experiment; IAGP association of genotype and phenotype; ISS sequence or structural similarity

Genes annotated directly (4):
- CCDST (cervical cancer associated DHX9 suppressive transcript): IAGP from ClinVar PMID:25741868
- BRCA2 (BRCA2 DNA repair associated): IAGP from ClinVar PMID:17688236
- FLG (filaggrin): EXP from CTD PMID:17417636; IAGP PMID:16444271; IAGP from ClinVar PMID:25741868 | susceptibility, IAGP from OMIM
- LBR (lamin B receptor): ISS from MouseDO
